Transcription factor: ZNF706 (zinc finger protein 706)
Species: Homo sapiens
Database: ChEA3 tissue library, innate immunity
Content: genes co-expressed with the factor in samples of this tissue

Co-expressed genes (300):
LAMTOR5, PSMA7, ELOC, GNG5, PBDC1, SLC10A3, COXFA4, COMMD5, ATP6V1F, NDUFA6, RNASEK, MIEN1, TMEM147, NDUFB4, NDUFAF3, ST3GAL6, GLRX2, PFDN1, CHCHD2, UQCRFS1, COA6, MRPL36, ZNF511, C19orf53, NOP10,
CARD19, DAD1, LYSET, S100A11, NEDD8, BLOC1S2, UFC1, SLC25A19, COX6A1, IAH1, TMEM208, FUNDC2, COX8A, ADRM1, VKORC1, CIAO2B, KRT10, COX14, SRP14, DYNLL1, GLRX3, TMEM126A, COX7A2, ATP5PO, IFI30,
SRP19, DPY30, UBL5, HEBP1, HINT1, LGALS3, ATP6V0B, FABP5, ATP5MG, TMED9, EIF2B4, TAF9, KXD1, MYL12B, BID, PSMD9, SPNS1, THOC6, TPRA1, NDUFA8, EIF1, GET3, PSMD8, SNRPC, POLR2J,
UFD1, MRPL43, MRPL53, NDUFAB1, CHCHD1, ATP6V0E1, COMT, SMDT1, ATP6V0D1, TOMM5, HIGD2A, ATP5MC2, ATP5MC3, EMC6, ATP5PF, NOL12, AUP1, ORMDL2, PSMB1, ATRAID, INPP1, WDR83OS, C14orf119, CHMP6, TMEM138,
TMA7, MGST3, S100A10, MRPS7, PHAF1, EMP3, KRTCAP2, MED10, UBE2I, GRPEL1, RALA, COMMD7, JAGN1, PDCD5, NDUFB2, SSR4, TALDO1, MRPS12, UQCR11, MRPL33, TNFRSF12A, ABHD16B, TMEM51, SDHB, SMIM26,
FAU, LSM10, EIF3K, BLVRB, DUSP23, MRPL15, IDH3G, GSTO1, MRPS2, SEMA6B, KEAP1, POP4, PIGT, CD58, TOLLIP, COX7B, SPCS2, RIOX1, NDUFA11, HPCAL1, MYDGF, PSMB6, DDX39A, SDHAF2, COX5A,
SIRT2, YIF1A, ATP6V1G1, LSM3, NPC2, ATP5MC1, BCAP31, JTB, SMIM12, SSNA1, TMEM150A, TFEB, TYROBP, RANGRF, NDUFA2, MRPS15, RHEB, COX6B1, PMPCA, GON7, TMEM70, APRT, COPE, CLN8, OTUB1,
SFT2D1, ARF5, GNPTG, TRAPPC1, RALY, NAA10, RPL26L1, MAGOH, PSMB3, RNF7, ELOF1, POLR2E, SLC25A5, MPC2, LY86, TIMM10, DNASE1L1, UQCC4, CHCHD5, YIF1B, POLR2G, EMD, PSMB7, PSMB4, OAZ1,
CYC1, GABARAP, MRPL21, DDT, NDUFS7, UQCRH, GSTP1, SNRPG, TRMT10C, SELENOH, MTLN, SF3B5, PSENEN, UQCRQ, TIMM9, MPDU1, CHMP1A, RRP1, FAM151A, RPP38, C8orf76, SERF2, BCL7B, RGCC, TPBGL,
PRR13, FERMT3, NDUFC2, COX5B, COX7C, UBE2D2, PCGF1, S1PR2, LYPLA2, NDUFB6, NAA20, MRPL47, PPP4C, UBE2J2, FTL, PPIF, SSR2, TRAPPC3, SH3BGRL3, C1QTNF9B, MICOS10, OSGIN1, ADAT3, NXT1, RPS27L,
POLR1D, COA3, ILKAP, TIMM23, TMEM18, STX4, MRPS21, ABT1, HEXA, VPS29, MED4, VMA12, SERPINB8, RAMAC, DGCR6L, ARPC4, AAR2, MICOS13, NOB1, TMEM179B, BIN3, SUCLG1, SS18L2, SLC66A1, UROD,
IKBKG, SERTAD1, TMEM11, MTX1, URM1, ETHE1, SNRPD2, DCTN3, PEPD, SMIM10L1, HM13, BTF3, CDK4, POLR2I, CIB1, KGD4, DGUOK, C1orf53, USE1, TMEM256, OVCA2, SLC39A13, TIMM8B, SUPT4H1, GLMP
